microRNA: dme-miR-14
Species: Drosophila melanogaster
Database: miRecords validated targets

Validated targets (2):
- Drice (Death related ICE-like caspase): PMID 12725740
- EcR (Ecdysone receptor): PMID 17761811
